Relations of Homo sapiens KIF16B in MSigDB transcription factor motif sets, through Pathway Commons

KIF16B has its expression controlled by MAF; SP1; TCF3; TP53.